Organism: Escherichia coli K-12
Source: Gene Ontology annotations
Aspect: molecular function
Evidence codes: IDA direct assay

Genes annotated directly (1):
- cueO (multicopper oxidase CueO): enables, IDA PMID:15516598; IDA PMID:20088522

Further genes annotated to more specific terms (3):
bfr, ftnA, ftnB

GO term: oxidoreductase activity, acting on metal ions, oxygen as acceptor
Catalysis of an oxidation-reduction in which the oxidation state of metal ion is altered and oxygen acts as an electron acceptor.
Identifier: GO:0016724
Parent terms: is a oxidoreductase activity, acting on metal ions
Child terms with annotated genes: ferroxidase activity (4)
